Phenotype: toxin resistance: increased (part 3 of 6)
Species: Saccharomyces cerevisiae S288C
Database: Saccharomyces Genome Database phenotype annotations
Description: The level of resistance to toxins, poisonous compounds that are produced by cells or organisms.
Child terms with annotated genes: toxin resistance: increased (dermaseptin s3(1-16)-NH2) (22); toxin resistance: increased (Ala-Eth) (58); toxin resistance: increased (syringomycin E) (2)

Genes whose perturbation gives this phenotype, continued:
- RPS25A: null, homozygous diploid, systematic mutation set, cathelicidin KR20, a derivative of a human cationic antimicr PMID:23208710
- RTS1: overexpression, systematic mutation set, α-synuclein, overexpression suppresses toxicity of α-syn PMID:28131822
- BMT5: null, homozygous diploid, systematic mutation set, lactoferricin amino acids 1-11, a derivative of a human cati PMID:23208710
- SRT1: overexpression, systematic mutation set, α-synuclein, overexpression suppresses toxicity of α-syn PMID:28131822
- BYE1: null, systematic mutation set, Aβ42, increased resistance to the toxicity of Aβ42, a 42 AA aggregate prone proteolytic product of the hum PMID:32054832
- AAC1: null, systematic mutation set, Aβ42, increased resistance to the toxicity of Aβ42, a 42 AA aggregate prone proteolytic product of the hum PMID:32054832
- CDC37: conditional, systematic mutation set, permissive temperature (22°C) | Aβ42, increased resistance to the toxicity of Aβ42, a 42 AA aggregate prone proteolytic product of the hum PMID:32054832
- GUF1: null, classical genetics, 32 uM melittin or 64 uM PAF26 PMID:21078184
- UBP3 (mRNA-binding ubiquitin-specific protease UBP3): overexpression, systematic mutation set, α-synuclein, overexpression suppresses toxicity of α-syn PMID:28131822
- PAN2: null, homozygous diploid, systematic mutation set, lactoferricin amino acids 1-11, a derivative of a human cati PMID:23208710; overexpression, systematic mutation set, α-synuclein, overexpression suppresses toxicity of α-syn PMID:28131822; null, systematic mutation set, Aβ42, increased resistance to the toxicity of Aβ42, a 42 AA aggregate prone proteolytic product of the hum PMID:32054832
- TIF4631: overexpression, systematic mutation set, α-synuclein, overexpression suppresses toxicity of α-syn PMID:28131822
- CDC28: conditional, systematic mutation set, permissive temperature (22°C) | Aβ42, increased resistance to the toxicity of Aβ42, a 42 AA aggregate prone proteolytic product of the hum PMID:32054832
- STU2: conditional, systematic mutation set, permissive temperature (22°C) | Aβ42, increased resistance to the toxicity of Aβ42, a 42 AA aggregate prone proteolytic product of the hum PMID:32054832
- COA4: conditional, systematic mutation set, permissive temperature (22°C) | Aβ42, increased resistance to the toxicity of Aβ42, a 42 AA aggregate prone proteolytic product of the hum PMID:32054832
- MTR3: repressible, systematic mutation set, TDP-43; human RNA-binding protein that forms inclusions and aggregates in ALS disease models PMID:23104007; conditional, systematic mutation set, permissive temperature (22°C) | Aβ42, increased resistance to the toxicity of Aβ42, a 42 AA aggregate prone proteolytic product of the hum PMID:32054832
- RPL6B (60S ribosomal protein eL6 RPL6B): repressible, systematic mutation set, TDP-43; human RNA-binding protein that forms inclusions and aggregates in ALS disease models PMID:23104007
- JLP2: null, systematic mutation set, Aβ42, increased resistance to the toxicity of Aβ42, a 42 AA aggregate prone proteolytic product of the hum PMID:32054832
- PHO80: conditional, systematic mutation set, permissive temperature (22°C) | Aβ42, increased resistance to the toxicity of Aβ42, a 42 AA aggregate prone proteolytic product of the hum PMID:32054832
- RPL8A: repressible, systematic mutation set, TDP-43; human RNA-binding protein that forms inclusions and aggregates in ALS disease models PMID:23104007
- MCR1: null, classical genetics, PAF26, de novo-designed antimicrobial hexapeptide; 64 uM PMID:21078184
- DGR2: null, systematic mutation set, Aβ42, increased resistance to the toxicity of Aβ42, a 42 AA aggregate prone proteolytic product of the hum PMID:32054832
- YHC1: conditional, systematic mutation set, permissive temperature (22°C) | Aβ42, increased resistance to the toxicity of Aβ42, a 42 AA aggregate prone proteolytic product of the hum PMID:32054832
- ARF1: overexpression, classical genetics, Shigella virulence factor IpaJ; invasion plasmid antigen J PMID:23535599
- YML084W: repressible, systematic mutation set, TDP-43; human RNA-binding protein that forms inclusions and aggregates in ALS disease models PMID:23104007
- GIS3: overexpression, systematic mutation set, α-synuclein, overexpression suppresses toxicity of α-syn PMID:28131822
- CKB1: null, classical genetics, alpha-synuclein PMID:18634833; null, systematic mutation set, Aβ42, increased resistance to the toxicity of Aβ42, a 42 AA aggregate prone proteolytic product of the hum PMID:32054832
- AAH1: null, systematic mutation set, Aβ42, increased resistance to the toxicity of Aβ42, a 42 AA aggregate prone proteolytic product of the hum PMID:32054832
- FRQ1: conditional, systematic mutation set, permissive temperature (22°C) | Aβ42, increased resistance to the toxicity of Aβ42, a 42 AA aggregate prone proteolytic product of the hum PMID:32054832
- YPT1 (Rab family GTPase YPT1): overexpression, systematic mutation set, α-synuclein, overexpression suppresses toxicity of α-syn PMID:28131822
- BUD21: null, homozygous diploid, systematic mutation set, K. lactis zymocin; killer eclipse assay; partial resistance PMID:18755837
- ACT1: conditional, systematic mutation set, permissive temperature (22°C) | Aβ42, increased resistance to the toxicity of Aβ42, a 42 AA aggregate prone proteolytic product of the hum PMID:32054832
- YOR345C: null, systematic mutation set, A. fumigatus gliotoxin PMID:18212113
- SDH1: null, classical genetics, resistance to human 43-kDa TAR DNA binding protein (TDP-43) implicated in amyotrophic lateral sclero PMID:21471218
- VMA22: null, homozygous diploid, systematic mutation set, K. lactis zymocin; killer eclipse assay; partial resistance PMID:18755837
- CYT2: null, systematic mutation set, Aβ42, increased resistance to the toxicity of Aβ42, a 42 AA aggregate prone proteolytic product of the hum PMID:32054832
- RCF1: null, systematic mutation set, Aβ42, increased resistance to the toxicity of Aβ42, a 42 AA aggregate prone proteolytic product of the hum PMID:32054832
- PHD1: overexpression, systematic mutation set, α-synuclein, overexpression suppresses toxicity of α-syn PMID:28131822
- CEG1: conditional, systematic mutation set, permissive temperature (22°C) | Aβ42, increased resistance to the toxicity of Aβ42, a 42 AA aggregate prone proteolytic product of the hum PMID:32054832
- ARP7: conditional, systematic mutation set, permissive temperature (22°C) | Aβ42, increased resistance to the toxicity of Aβ42, a 42 AA aggregate prone proteolytic product of the hum PMID:32054832
- LGE1: conditional, systematic mutation set, permissive temperature (22°C) | Aβ42, increased resistance to the toxicity of Aβ42, a 42 AA aggregate prone proteolytic product of the hum PMID:32054832
- CDC5: overexpression, systematic mutation set, α-synuclein, overexpression suppresses toxicity of α-syn PMID:28131822
- MUM2: overexpression, systematic mutation set, α-synuclein, overexpression suppresses toxicity of α-syn PMID:28131822
- HOS4 (Hos4p): null, systematic mutation set, Aβ42, increased resistance to the toxicity of Aβ42, a 42 AA aggregate prone proteolytic product of the hum PMID:32054832
- TRM112: null, classical genetics, K. lactis zymocin; 50% (v/v) PMID:18657261; repressible, classical genetics, K. lactis zymocin; 50% (v/v) PMID:18657261; repressible, systematic mutation set, TDP-43; human RNA-binding protein that forms inclusions and aggregates in ALS disease models PMID:23104007
- BNI1: repressible, systematic mutation set, TDP-43; human RNA-binding protein that forms inclusions and aggregates in ALS disease models PMID:23104007
- ATP22: repressible, systematic mutation set, TDP-43; human RNA-binding protein that forms inclusions and aggregates in ALS disease models PMID:23104007
- STP3 (Stp3p): overexpression, systematic mutation set, α-synuclein, overexpression suppresses toxicity of α-syn PMID:28131822; null, systematic mutation set, Aβ42, increased resistance to the toxicity of Aβ42, a 42 AA aggregate prone proteolytic product of the hum PMID:32054832
- NUP170: null, heterozygous diploid, systematic mutation set, lactoferricin amino acids 1-11, a derivative of a human cati PMID:23208710
- YKL169C: repressible, systematic mutation set, TDP-43; human RNA-binding protein that forms inclusions and aggregates in ALS disease models PMID:23104007
- DIM1: conditional, systematic mutation set, permissive temperature (22°C) | Aβ42, increased resistance to the toxicity of Aβ42, a 42 AA aggregate prone proteolytic product of the hum PMID:32054832
- SMM1: overexpression, classical genetics, stationary phase | Aβ42, increased resistance to the toxicity of Aβ42, a 42 AA aggregate prone proteolytic product of the hum PMID:32054832
- TRK1: null, homozygous diploid, systematic mutation set, K. lactis zymocin; killer eclipse assay; partial resistance PMID:18755837
- NTH1: null, classical genetics, PAF26, de novo-designed antimicrobial hexapeptide; 64 uM PMID:21078184
- YAP1 (DNA-binding transcription factor YAP1): null, systematic mutation set, Aβ42, increased resistance to the toxicity of Aβ42, a 42 AA aggregate prone proteolytic product of the hum PMID:32054832
- VMA3: null, homozygous diploid, systematic mutation set, K. lactis zymocin; killer eclipse assay; partial resistance PMID:18755837
- PAF1: null, systematic mutation set, Htt103Q PMID:15806102
- RRG7: null, homozygous diploid, systematic mutation set, MUC7 12-mer, a derivative of a human cationic antimicrobial  PMID:23208710; null, homozygous diploid, systematic mutation set, cathelicidin KR20, a derivative of a human cationic antimicr PMID:23208710; null, homozygous diploid, systematic mutation set, lactoferricin amino acids 1-11, a derivative of a human cati PMID:23208710
- YGR160W: null, homozygous diploid, systematic mutation set, K. lactis zymocin; killer eclipse assay; partial resistance PMID:18755837; repressible, systematic mutation set, TDP-43; human RNA-binding protein that forms inclusions and aggregates in ALS disease models PMID:23104007
- SWC3: conditional, systematic mutation set, permissive temperature (22°C) | Aβ42, increased resistance to the toxicity of Aβ42, a 42 AA aggregate prone proteolytic product of the hum PMID:32054832
- PBS2: null, classical genetics, PAF26, de novo-designed antimicrobial hexapeptide; 64 uM PMID:21078184
- SSL1: conditional, systematic mutation set, permissive temperature (22°C) | Aβ42, increased resistance to the toxicity of Aβ42, a 42 AA aggregate prone proteolytic product of the hum PMID:32054832
- NSL1: conditional, systematic mutation set, permissive temperature (22°C) | Aβ42, increased resistance to the toxicity of Aβ42, a 42 AA aggregate prone proteolytic product of the hum PMID:32054832
- ELP2: null, classical genetics, K. lactis zymocin; resistant to endogenously expressed gamma subunit as well as to exogenous holo-zy PMID:11296232; null, homozygous diploid, systematic mutation set, K. lactis zymocin; killer eclipse assay; full resistance PMID:18755837
- MCO6 (Mco6p): repressible, systematic mutation set, TDP-43; human RNA-binding protein that forms inclusions and aggregates in ALS disease models PMID:23104007
- APC5: conditional, systematic mutation set, permissive temperature (22°C) | Aβ42, increased resistance to the toxicity of Aβ42, a 42 AA aggregate prone proteolytic product of the hum PMID:32054832
- RSM7: repressible, systematic mutation set, TDP-43; human RNA-binding protein that forms inclusions and aggregates in ALS disease models PMID:23104007; null, homozygous diploid, systematic mutation set, MUC7 12-mer, a derivative of a human cationic antimicrobial  PMID:23208710
- YGR228W: null, systematic mutation set, Aβ42, increased resistance to the toxicity of Aβ42, a 42 AA aggregate prone proteolytic product of the hum PMID:32054832
- NHP6A: null, systematic mutation set, Aβ42, increased resistance to the toxicity of Aβ42, a 42 AA aggregate prone proteolytic product of the hum PMID:32054832
- PSP2: repressible, systematic mutation set, TDP-43; human RNA-binding protein that forms inclusions and aggregates in ALS disease models PMID:23104007
- GTA1: null, homozygous diploid, systematic mutation set, lactoferricin amino acids 1-11, a derivative of a human cati PMID:23208710
- SPC25: conditional, systematic mutation set, permissive temperature (22°C) | Aβ42, increased resistance to the toxicity of Aβ42, a 42 AA aggregate prone proteolytic product of the hum PMID:32054832
- ARF2: overexpression, classical genetics, Shigella virulence factor IpaJ; invasion plasmid antigen J PMID:23535599
- AAD6: null, homozygous diploid, systematic mutation set, lactoferricin amino acids 1-11, a derivative of a human cati PMID:23208710
- CDC42: conditional, systematic mutation set, permissive temperature (22°C) | Aβ42, increased resistance to the toxicity of Aβ42, a 42 AA aggregate prone proteolytic product of the hum PMID:32054832
- ECM33: null, systematic mutation set, Aβ42, increased resistance to the toxicity of Aβ42, a 42 AA aggregate prone proteolytic product of the hum PMID:32054832
- MSF1: repressible, systematic mutation set, TDP-43; human RNA-binding protein that forms inclusions and aggregates in ALS disease models PMID:23104007
- YLR278C: null, systematic mutation set, Htt103Q PMID:15806102
- ROF1: overexpression, systematic mutation set, α-synuclein, overexpression suppresses toxicity of α-syn PMID:28131822
- SDH2: null, classical genetics, resistance to human 43-kDa TAR DNA binding protein (TDP-43) implicated in amyotrophic lateral sclero PMID:21471218; null, classical genetics, KM29 (2.5μM), significantly increased resistance to KM29, a small histatin 5-derived analog (YKRKFKRKY) of a human PMID:31843998
- SNF1 (AMP-activated serine/threonine-protein kinase catalytic subunit SNF1): null, systematic mutation set, A. fumigatus gliotoxin PMID:18212113
- YLL044W: null, systematic mutation set, Aβ42, increased resistance to the toxicity of Aβ42, a 42 AA aggregate prone proteolytic product of the hum PMID:32054832
- LCB3: null, homozygous diploid, systematic mutation set, lactoferricin amino acids 1-11, a derivative of a human cati PMID:23208710
- LYS9: overexpression, classical genetics, K. lactis zymocin; 55% (v/v) PMID:18657261
- RKM1: null, homozygous diploid, systematic mutation set, MUC7 12-mer, a derivative of a human cationic antimicrobial  PMID:23208710; null, homozygous diploid, systematic mutation set, cathelicidin KR20, a derivative of a human cationic antimicr PMID:23208710; null, homozygous diploid, systematic mutation set, lactoferricin amino acids 1-11, a derivative of a human cati PMID:23208710; 1 more
- RXT2: null, systematic mutation set, Aβ42, increased resistance to the toxicity of Aβ42, a 42 AA aggregate prone proteolytic product of the hum PMID:32054832
- RKR1: null, systematic mutation set, Aβ42, increased resistance to the toxicity of Aβ42, a 42 AA aggregate prone proteolytic product of the hum PMID:32054832
- SED1: null, classical genetics, PAF26, de novo-designed antimicrobial hexapeptide; 64 uM PMID:21078184
- FUR4: repressible, systematic mutation set, TDP-43; human RNA-binding protein that forms inclusions and aggregates in ALS disease models PMID:23104007
- TDA5: null, homozygous diploid, systematic mutation set, MUC7 12-mer, a derivative of a human cationic antimicrobial  PMID:23208710; null, systematic mutation set, Aβ42, increased resistance to the toxicity of Aβ42, a 42 AA aggregate prone proteolytic product of the hum PMID:32054832
- TIM50: conditional, systematic mutation set, permissive temperature (22°C) | Aβ42, increased resistance to the toxicity of Aβ42, a 42 AA aggregate prone proteolytic product of the hum PMID:32054832
- PBI1: null, systematic mutation set, Aβ42, increased resistance to the toxicity of Aβ42, a 42 AA aggregate prone proteolytic product of the hum PMID:32054832
- MAC1: null, classical genetics, Theobroma cacao pathogenesis-related protein 10 (TcPR-10) PMID:19061401
- ADO1 (adenosine kinase): null, homozygous diploid, systematic mutation set, K. lactis zymocin; killer eclipse assay; partial resistance PMID:18755837
- PBI2: repressible, systematic mutation set, TDP-43; human RNA-binding protein that forms inclusions and aggregates in ALS disease models PMID:23104007
- CST6: null, homozygous diploid, systematic mutation set, K. lactis zymocin; killer eclipse assay; partial resistance PMID:18755837; null, systematic mutation set, Aβ42, increased resistance to the toxicity of Aβ42, a 42 AA aggregate prone proteolytic product of the hum PMID:32054832
- BRL1: overexpression, systematic mutation set, α-synuclein, overexpression suppresses toxicity of α-syn PMID:28131822
- RPO26: null, heterozygous diploid, systematic mutation set, cathelicidin KR20, a derivative of a human cationic antimicr PMID:23208710
- RAD50: repressible, systematic mutation set, TDP-43; human RNA-binding protein that forms inclusions and aggregates in ALS disease models PMID:23104007
- NPT1: null, classical genetics, Htt103Q PMID:15806102; repressible, systematic mutation set, TDP-43; human RNA-binding protein that forms inclusions and aggregates in ALS disease models PMID:23104007; overexpression, classical genetics, 103Q, increased resistance to heterologous expression of Htt103Q, exon1 of huntingtin protein containing 1 PMID:23335597; 1 more
- TIM18: null, homozygous diploid, systematic mutation set, MUC7 12-mer, a derivative of a human cationic antimicrobial  PMID:23208710; null, homozygous diploid, systematic mutation set, lactoferricin amino acids 1-11, a derivative of a human cati PMID:23208710; null, systematic mutation set, Aβ42, increased resistance to the toxicity of Aβ42, a 42 AA aggregate prone proteolytic product of the hum PMID:32054832
- HOG1: null, classical genetics, PAF26, de novo-designed antimicrobial hexapeptide; 64 uM PMID:21078184
- RPL9A: repressible, systematic mutation set, TDP-43; human RNA-binding protein that forms inclusions and aggregates in ALS disease models PMID:23104007
- RPS6B: null, systematic mutation set, Aβ42, increased resistance to the toxicity of Aβ42, a 42 AA aggregate prone proteolytic product of the hum PMID:32054832
- MSC6: null, homozygous diploid, systematic mutation set, lactoferricin amino acids 1-11, a derivative of a human cati PMID:23208710
- ATP10: null, classical genetics, resistance to human 43-kDa TAR DNA binding protein (TDP-43) implicated in amyotrophic lateral sclero PMID:21471218
- SIR4: null, classical genetics, Pichia acaciae toxin PMID:16630280
- CFT2: conditional, systematic mutation set, permissive temperature (22°C) | Aβ42, increased resistance to the toxicity of Aβ42, a 42 AA aggregate prone proteolytic product of the hum PMID:32054832
- NSR1: repressible, systematic mutation set, TDP-43; human RNA-binding protein that forms inclusions and aggregates in ALS disease models PMID:23104007
- MRT4: repressible, systematic mutation set, TDP-43; human RNA-binding protein that forms inclusions and aggregates in ALS disease models PMID:23104007
- YFR035C: null, systematic mutation set, Aβ42, increased resistance to the toxicity of Aβ42, a 42 AA aggregate prone proteolytic product of the hum PMID:32054832
- JJJ3: null, classical genetics, diptheria toxin PMID:17438278; unspecified, classical genetics, diptheria toxin PMID:3915773
- YML090W: repressible, systematic mutation set, TDP-43; human RNA-binding protein that forms inclusions and aggregates in ALS disease models PMID:23104007
- CUE4: null, systematic mutation set, Aβ42, increased resistance to the toxicity of Aβ42, a 42 AA aggregate prone proteolytic product of the hum PMID:32054832
- DMA1 (ubiquitin-conjugating protein DMA1): overexpression, systematic mutation set, α-synuclein, overexpression suppresses toxicity of α-syn PMID:28131822
- ATG12: null, systematic mutation set, Aβ42, increased resistance to the toxicity of Aβ42, a 42 AA aggregate prone proteolytic product of the hum PMID:32054832
- HNM1 (Hnm1p): null, systematic mutation set, Aβ42, increased resistance to the toxicity of Aβ42, a 42 AA aggregate prone proteolytic product of the hum PMID:32054832
- GGC1: null, homozygous diploid, systematic mutation set, lactoferricin amino acids 1-11, a derivative of a human cati PMID:23208710
- YOR225W: null, systematic mutation set, Aβ42, increased resistance to the toxicity of Aβ42, a 42 AA aggregate prone proteolytic product of the hum PMID:32054832
- PEF1: null, systematic mutation set, Aβ42, increased resistance to the toxicity of Aβ42, a 42 AA aggregate prone proteolytic product of the hum PMID:32054832
- PGI1: conditional, systematic mutation set, permissive temperature (22°C) | Aβ42, increased resistance to the toxicity of Aβ42, a 42 AA aggregate prone proteolytic product of the hum PMID:32054832
- SPN1: conditional, systematic mutation set, permissive temperature (22°C) | Aβ42, increased resistance to the toxicity of Aβ42, a 42 AA aggregate prone proteolytic product of the hum PMID:32054832
- URM1: null, classical genetics, K. lactis zymocin; killer eclipse assay; full resistance; W303 background carries the SSD1-v allele PMID:18755837
- PHO87: null, systematic mutation set, Htt103Q PMID:15806102
- TAD2: conditional, systematic mutation set, permissive temperature (22°C) | Aβ42, increased resistance to the toxicity of Aβ42, a 42 AA aggregate prone proteolytic product of the hum PMID:32054832
- LDS1: null, systematic mutation set, Aβ42, increased resistance to the toxicity of Aβ42, a 42 AA aggregate prone proteolytic product of the hum PMID:32054832
- HAP3: repressible, systematic mutation set, TDP-43; human RNA-binding protein that forms inclusions and aggregates in ALS disease models PMID:23104007; null, systematic mutation set, Aβ42, increased resistance to the toxicity of Aβ42, a 42 AA aggregate prone proteolytic product of the hum PMID:32054832
- SUM1: null, homozygous diploid, competitive growth, MUC7 12-mer RKSYKCLHKRCR; cationic antimicrobial peptide derived from human salivary mucin PMID:19596888; null, homozygous diploid, systematic mutation set, lactoferricin amino acids 1-11, a derivative of a human cati PMID:23208710
- MDE1: null, classical genetics, angiogenin, null mutant attenuates toxicity associated with formation of human ANG protein aggregates upon overe PMID:28596290; null, classical genetics, optineurin, null mutant attenuates toxicity associated with formation of human OPTN protein aggregates upon over PMID:28596290
- SLD3: conditional, systematic mutation set, permissive temperature (22°C) | Aβ42, increased resistance to the toxicity of Aβ42, a 42 AA aggregate prone proteolytic product of the hum PMID:32054832
- COQ4: null, classical genetics, resistance to human 43-kDa TAR DNA binding protein (TDP-43) implicated in amyotrophic lateral sclero PMID:21471218
- YNL140C: null, systematic mutation set, Aβ42, increased resistance to the toxicity of Aβ42, a 42 AA aggregate prone proteolytic product of the hum PMID:32054832
- CBP6: repressible, systematic mutation set, TDP-43; human RNA-binding protein that forms inclusions and aggregates in ALS disease models PMID:23104007
- CMC2: overexpression, systematic mutation set, α-synuclein, overexpression suppresses toxicity of α-syn PMID:28131822
- YLR162W: overexpression, systematic mutation set, α-synuclein, overexpression suppresses toxicity of α-syn PMID:28131822
- RPS29A: repressible, systematic mutation set, TDP-43; human RNA-binding protein that forms inclusions and aggregates in ALS disease models PMID:23104007
- SSL2: conditional, systematic mutation set, permissive temperature (22°C) | Aβ42, increased resistance to the toxicity of Aβ42, a 42 AA aggregate prone proteolytic product of the hum PMID:32054832
- SEC62 (Sec63 complex subunit SEC62): conditional, systematic mutation set, permissive temperature (22°C) | Aβ42, increased resistance to the toxicity of Aβ42, a 42 AA aggregate prone proteolytic product of the hum PMID:32054832
- CKB2: null, systematic mutation set, Aβ42, increased resistance to the toxicity of Aβ42, a 42 AA aggregate prone proteolytic product of the hum PMID:32054832; null, classical genetics, angiogenin, null mutant attenuates toxicity associated with formation of human ANG protein aggregates upon overe PMID:28596290; null, classical genetics, optineurin, null mutant attenuates toxicity associated with formation of human OPTN protein aggregates upon over PMID:28596290
- NIP7: null, heterozygous diploid, systematic mutation set, cathelicidin KR20, a derivative of a human cationic antimicr PMID:23208710
- ADE6 (phosphoribosylformylglycinamidine synthase): null, systematic mutation set, Aβ42, increased resistance to the toxicity of Aβ42, a 42 AA aggregate prone proteolytic product of the hum PMID:32054832
- VPS54: repressible, systematic mutation set, TDP-43; human RNA-binding protein that forms inclusions and aggregates in ALS disease models PMID:23104007
- PIG2 (putative protein phosphatase regulator PIG2): null, systematic mutation set, Aβ42, increased resistance to the toxicity of Aβ42, a 42 AA aggregate prone proteolytic product of the hum PMID:32054832
- TCM62: null, systematic mutation set, Aβ42, increased resistance to the toxicity of Aβ42, a 42 AA aggregate prone proteolytic product of the hum PMID:32054832
- THI80: conditional, systematic mutation set, permissive temperature (22°C) | Aβ42, increased resistance to the toxicity of Aβ42, a 42 AA aggregate prone proteolytic product of the hum PMID:32054832
- GUS1: conditional, systematic mutation set, permissive temperature (22°C) | Aβ42, increased resistance to the toxicity of Aβ42, a 42 AA aggregate prone proteolytic product of the hum PMID:32054832
- XRS2: overexpression, systematic mutation set, TDP-43; human RNA-binding protein that forms inclusions and aggregates in ALS disease models PMID:24336168
- RSA1: null, homozygous diploid, systematic mutation set, cathelicidin KR20, a derivative of a human cationic antimicr PMID:23208710
- CDC4: overexpression, systematic mutation set, α-synuclein, overexpression suppresses toxicity of α-syn PMID:28131822; conditional, systematic mutation set, permissive temperature (22°C) | Aβ42, increased resistance to the toxicity of Aβ42, a 42 AA aggregate prone proteolytic product of the hum PMID:32054832
- RAI1: null, homozygous diploid, systematic mutation set, K. lactis zymocin; killer eclipse assay; full resistance PMID:18755837; repressible, systematic mutation set, TDP-43; human RNA-binding protein that forms inclusions and aggregates in ALS disease models PMID:23104007
- SLT2: null, classical genetics, PAF26, de novo-designed antimicrobial hexapeptide; 64 uM PMID:21078184
- YLR257W: null, systematic mutation set, Aβ42, increased resistance to the toxicity of Aβ42, a 42 AA aggregate prone proteolytic product of the hum PMID:32054832
- CAB3: conditional, systematic mutation set, permissive temperature (22°C) | Aβ42, increased resistance to the toxicity of Aβ42, a 42 AA aggregate prone proteolytic product of the hum PMID:32054832
- RPC40 (DNA-directed RNA polymerase core subunit RPC40): repressible, systematic mutation set, TDP-43; human RNA-binding protein that forms inclusions and aggregates in ALS disease models PMID:23104007
- TAF5: conditional, systematic mutation set, permissive temperature (22°C) | Aβ42, increased resistance to the toxicity of Aβ42, a 42 AA aggregate prone proteolytic product of the hum PMID:32054832
- REB1: overexpression, systematic mutation set, α-synuclein, overexpression suppresses toxicity of α-syn PMID:28131822
- YNL198C: null, systematic mutation set, Aβ42, increased resistance to the toxicity of Aβ42, a 42 AA aggregate prone proteolytic product of the hum PMID:32054832
- ALO1: repressible, systematic mutation set, TDP-43; human RNA-binding protein that forms inclusions and aggregates in ALS disease models PMID:23104007
- TFC3: conditional, systematic mutation set, permissive temperature (22°C) | Aβ42, increased resistance to the toxicity of Aβ42, a 42 AA aggregate prone proteolytic product of the hum PMID:32054832
- SGF73: overexpression, systematic mutation set, α-synuclein, overexpression suppresses toxicity of α-syn PMID:28131822
- RPS4B: null, systematic mutation set, Aβ42, increased resistance to the toxicity of Aβ42, a 42 AA aggregate prone proteolytic product of the hum PMID:32054832
- NOP6: conditional, systematic mutation set, permissive temperature (22°C) | Aβ42, increased resistance to the toxicity of Aβ42, a 42 AA aggregate prone proteolytic product of the hum PMID:32054832
- CCL1: null, heterozygous diploid, systematic mutation set, lactoferricin amino acids 1-11, a derivative of a human cati PMID:23208710
- MMF1: null, heterozygous diploid, systematic mutation set, lactoferricin amino acids 1-11, a derivative of a human cati PMID:23208710
- MRPL39: null, systematic mutation set, Aβ42, increased resistance to the toxicity of Aβ42, a 42 AA aggregate prone proteolytic product of the hum PMID:32054832
- MED6: conditional, systematic mutation set, permissive temperature (22°C) | Aβ42, increased resistance to the toxicity of Aβ42, a 42 AA aggregate prone proteolytic product of the hum PMID:32054832
- VHR1: overexpression, systematic mutation set, α-synuclein, overexpression suppresses toxicity of α-syn PMID:28131822
- CDC3: conditional, systematic mutation set, permissive temperature (22°C) | Aβ42, increased resistance to the toxicity of Aβ42, a 42 AA aggregate prone proteolytic product of the hum PMID:32054832
